Organism: Homo sapiens
Source: Probes & Drugs

Targets (13):
- MEN1 (menin 1): biochemical pActivity 4.55
- NCOA2 (nuclear receptor coactivator 2): biochemical pActivity 5.32
- NPSR1 (neuropeptide S receptor 1): biochemical pActivity 5.0
- MAPT (microtubule associated protein tau): biochemical pActivity 4.9
- NCOA1 (nuclear receptor coactivator 1): biochemical pActivity 5.32
- KDM4E (lysine demethylase 4E): biochemical pActivity 4.5
- HPGD (15-hydroxyprostaglandin dehydrogenase): biochemical pActivity 4.5
- HSD17B10 (hydroxysteroid 17-beta dehydrogenase 10): biochemical pActivity 4.55
- KMT2A (lysine methyltransferase 2A): biochemical pActivity 4.55
- GAA (alpha glucosidase): biochemical pActivity 4.65
- PPARG (peroxisome proliferator activated receptor gamma): biochemical pActivity 5.32
- ALDH1A1 (aldehyde dehydrogenase 1 family member A1): biochemical pActivity 4.45
- MAPK1 (mitogen-activated protein kinase 1): biochemical pActivity 4.4

Compound: PD229478
